Compound: Palbociclib
Species: Homo sapiens
Database: DSigDB
Evidence: approved drug, ChEMBL activity

Targets (2):
- CCND1 (cyclin D1)
- CDK4 (cyclin dependent kinase 4)
